GO term: peptide binding
Species: Bos taurus
Database: Gene Ontology annotations
Description: Binding to a peptide, an organic compound comprising two or more amino acids linked by peptide bonds.
Identifier: GO:0042277
Parent terms: is a binding
Child terms with annotated genes: amyloid-beta binding (27); peptide antigen binding (23); neuropeptide binding (15)
Aspect: molecular function
Evidence codes: IBA biological aspect of ancestor; IEA electronic annotation; ISS sequence or structural similarity

Genes annotated directly (3):
- TMEM158 (transmembrane protein 158): enables, IBA
- CRIP1 (cysteine rich protein 1): enables, ISS; IEA
- MME (membrane metalloendopeptidase): enables, ISS

Genes annotated directly: enables, IEA (4):
- IDE (insulin degrading enzyme)
- NLN (neurolysin)
- RELA (RELA proto-oncogene, NF-kB subunit)
- RXRA (retinoid X receptor alpha)

Further genes annotated to more specific terms (64):
A0A3Q1LT19, A0A3Q1M3D2, A0A3Q1M845, A0A3Q1MQC2, A0A3Q1N0W0, ACHE, ADRB2, AGER, APBB1, APBB2, APBB3, APOA1, APOE, ATP1A3, B2M, BoLA, BOLA-DOA, BOLA-DQA2, BOLA-DQB1, BOLA-DRA, BOLA-DRB2, BOLA-DRB3, CD74, CHRNA7, COL25A1,
CSN1S1, DHCR24, DLGAP3, E1BI37, EPHB2, F1MUR8, FZD5, G5E5T5, G5E6H7, GPR149, GPR171, ITGB2, ITM2B, ITM2C, LDLR, LOC512672, MAML1, MC4R, MCHR1, NMUR1, NPBWR1, NPBWR2, OPRD1, OPRK1, OPRL1,
OPRM1, P13752, P13753, PCSK1N, PFDN2, PFDN5, PFDN6, SCARB1, SORL1, SSTR1, SSTR2, SSTR5, TAPBP, TGFB2
